GO term: UMP kinase activity
Species: Caenorhabditis elegans
Database: Gene Ontology annotations
Description: Catalysis of the reaction: ATP + UMP = ADP + UDP.
Identifier: GO:0033862
Parent terms: is a nucleoside monophosphate kinase activity
Aspect: molecular function
Evidence codes: IBA biological aspect of ancestor; IDA direct assay; IEA electronic annotation

Genes annotated directly (3):
- C29F7.3 (UMP-CMP kinase 1): enables, IDA PMID:19645718; IBA; IEA
- F38B2.4 (Adenylate kinase isoenzyme 1): enables, IEA
- F40F8.1 (UMP-CMP kinase;UMP-CMP kinase 2): enables, IDA PMID:19645718; IBA; IEA
